# glial cell differentiation

Organism: Gallus gallus
Source: Gene Ontology annotations
Aspect: biological process
Evidence codes: IBA biological aspect of ancestor; IEA electronic annotation; ISS sequence or structural similarity

The process in which a relatively unspecialized cell acquires the specialized features of a glial cell.

Genes annotated directly (5):
- CDH2 (cadherin 2): involved in, ISS; IEA
- DTX1 (deltex E3 ubiquitin ligase 1): involved in, IBA
- MMP24 (matrix metallopeptidase 24): involved in, IEA
- NFIB (nuclear factor I B): involved in, IEA; ISS
- RELN (reelin): involved in, ISS

Further genes annotated to more specific terms (55):
NDRG1, SOX11, ERBB2, MAP2K1, PSEN1, FGF10, QKI, VPS54, EIF2B1, RAF1, A0A8V0YVX2, CNTN1, COX16, EIF2B5, APP, PLP1, EIF2B2, CNTNAP1, A0A8V0Z118, EOMES, CNTF, NTRK2, MPP5, SOX8, DLL1,
MIOS, OLIG2, ADGRG6, EIF2B3, SIRT2, FA2H, INFG, B4GALT5, HRAS, SOX9, A0A8V0XY91, MYRF, MAPK3, ANO1, METTL14, SHH, CLU, GRB2, CUL4B, ARHGEF10, SOX10, EIF2B4, TENM4, B4GALT6, C1QA,
NR3C1, MYOC, ERBB3, CSPG5, PTPRZ1

Identifier: GO:0010001
Synonyms: glia cell differentiation; neuroglia differentiation
Parent terms: is a cell differentiation; part of gliogenesis
Child terms with annotated genes: microglia differentiation (4); Schwann cell differentiation (15); glial cell fate commitment (1); glial cell development (40); astrocyte differentiation (11); oligodendrocyte differentiation (23); radial glial cell differentiation (3)
